# hsa-miR-1909-3p

Organism: Homo sapiens
Source: DIANA-TarBase v9

Targets supported by qCLASH (1):
EPS15
